RHODAMINE B
Homo sapiens, DSigDB

Evidence: text mining of abstracts

Genes named with it (29):
- GTF2A1L (general transcription factor IIA subunit 1 like): PMID 21776682, 24032431, 20104549, 20151693, 20466384, 22214385
- VEGFA (vascular endothelial growth factor A): PMID 23098195, 21823056, 21672350, 23913246, 24583771
- INS (insulin): PMID 22306700, 24375486, 21449317, 23592482, 21213024, 21712795
- MPO (myeloperoxidase): PMID 19620016, 23376747, 22395024, 24886832, 24308420, 21372002
- BCL2 (BCL2 apoptosis regulator): PMID 23600941, 23254564, 24941762, 22026157, 20099197
- CYCS (cytochrome c, somatic): PMID 20426968, 21953203, 23099315, 20884348, 24372803, 25089873
- ATP8A2 (ATPase phospholipid transporting 8A2): PMID 21519611, 20971176, 22201267, 20577703, 22830605, 20394729
- SLC25A16 (solute carrier family 25 member 16): PMID 23566248, 25074670, 20462262, 25012142, 22698845, 21427009
- OPTN (optineurin): PMID 24065138, 22809394, 21793771, 23580165, 24583771
- CYLD (CYLD lysine 63 deubiquitinase): PMID 21070057, 22209324, 23298739, 22818959, 22321856, 23746680
- ALB (albumin): PMID 23434557, 23861185, 24407690, 23225111, 20820489, 19941957
- NR4A3 (nuclear receptor subfamily 4 group A member 3): PMID 21530069, 22018868, 21227574, 21684078, 20034836, 21146850
- EREG (epiregulin): PMID 21404338, 20832079, 23877998, 24308534, 22096576
- F3 (coagulation factor III, tissue factor): PMID 21924243, 22665918, 23631694, 20646482, 22781034, 21271239
- SRPX (sushi repeat containing protein X-linked): PMID 22858048, 21377784, 23246944, 19910111, 24270542, 23646683
- RHO (rhodopsin): PMID 21885113, 21823056, 20074567, 21262542, 20926814, 21672350
- CMPK1 (cytidine/uridine monophosphate kinase 1): PMID 21373689, 23685533, 22115842, 22578887, 22159272, 23862435
- TRAPPC9 (trafficking protein particle complex subunit 9): PMID 19941295, 23597993, 21823056, 22294934, 22235801, 24148446
- CDT1 (chromatin licensing and DNA replication factor 1): PMID 20121943, 20121943, 21598079, 21598079, 23617068, 23617068
- POTEF (POTE ankyrin domain family member F): PMID 20439405, 21048084, 21782965, 23155113, 24372803, 20686075
- FN1 (fibronectin 1): PMID 22564644, 21153583, 21781463, 24064415, 24583771
- LYZ (lysozyme): PMID 23551122, 20104549, 21684029, 21262289, 21699141, 23356788
- ROS1 (ROS proto-oncogene 1, receptor tyrosine kinase): PMID 20674009, 23903522, 24372803, 22116976, 22885820
- NOC2L (NOC2 like nucleolar associated transcriptional repressor): PMID 23093107, 22836301, 22674799, 22103884, 23820666, 24817580
- CASP3 (caspase 3): PMID 22607681, 23600941, 22213293, 23731686, 24372803, 21645590
- SARS2 (seryl-tRNA synthetase 2, mitochondrial): PMID 22804810, 22620470, 22234375, 22354094, 24915959, 21109888
- DNER (delta/notch like EGF repeat containing): PMID 21168268, 24741676, 21974924, 22413375, 19945901, 24267334
- CYREN (cell cycle regulator of NHEJ): PMID 23948162, 24058619, 24304423, 23611451, 24523059, 20008986
- SLC25A20 (solute carrier family 25 member 20): PMID 20188695, 21771115, 20672623, 21215691, 23757960
